Organism: Canis lupus familiaris
Source: Gene Ontology annotations
Aspect: cellular component
Evidence codes: IBA biological aspect of ancestor; IEA electronic annotation

Genes annotated directly (3):
- PMS1 (PMS1 homolog 1, mismatch repair system component): part of, IEA
- PMS2 (PMS1 homolog 2, mismatch repair system component): part of, IEA
- MLH1 (mutL homolog 1): part of, IBA; IEA

GO term: MutLalpha complex
A heterodimer involved in the recognition of base-base and small insertion/deletion mismatches. In human the complex consists of two subunits, MLH1 and PMS2.
Identifier: GO:0032389
Synonyms: MLH1/PMS2 complex; MutL-alpha complex
Parent terms: is a mismatch repair complex; is a nuclear protein-containing complex
